combined oxidative phosphorylation deficiency 19
Homo sapiens, Rat Genome Database disease ontology annotations

A combined oxidative phosphorylation deficiency that has material basis in homozygous or compound heterozygous mutation in the LYRM4 gene on chromosome 6p25.1.

Identifier: DOID:0111476
Synonyms: COXPD19; LYRM4-related condition; severe neonatal lactic acidosis due to NFS1-ISD11 complex deficiency
Parent terms: is a autosomal recessive disease; is a combined oxidative phosphorylation deficiency
Evidence codes: IAGP association of genotype and phenotype

Genes annotated directly (1):
- LYRM4 (LYR motif containing 4): IAGP from OMIM
